Organism: Homo sapiens
Source: Enrichr library Rummagene signatures
Set type: gene sets mined from supplementary tables of open-access papers
Resource: https://rummagene.com/

Labelled up (144):
- CD14 (CD14 molecule)
- CYFIP2 (cytoplasmic FMR1 interacting protein 2)
- NRROS (negative regulator of reactive oxygen species)
- LAT2 (linker for activation of T cells family member 2)
- SASH3 (SAM and SH3 domain containing 3)
- PSMB9 (proteasome 20S subunit beta 9)
- CPXM1 (carboxypeptidase X, M14 family member 1)
- NBEAL1 (neurobeachin like 1)
- CYCS (cytochrome c, somatic)
- EEF1A2 (eukaryotic translation elongation factor 1 alpha 2)
- ITGB2 (integrin subunit beta 2)
- CD320 (CD320 molecule)
- NPTX1 (neuronal pentraxin 1)
- ADGRG3 (adhesion G protein-coupled receptor G3)
- TUBB2B (tubulin beta 2B class IIb)
- PIK3AP1 (phosphoinositide-3-kinase adaptor protein 1)
- THEMIS2 (thymocyte selection associated family member 2)
- PF4 (platelet factor 4)
- UBL5 (ubiquitin like 5)
- FAM78A (family with sequence similarity 78 member A)
- LYL1 (LYL1 basic helix-loop-helix family member)
- NRSN1 (neurensin 1)
- PLXNA4 (plexin A4)
- CEBPA (CCAAT enhancer binding protein alpha)
- BST2 (bone marrow stromal cell antigen 2)
- CYBA (cytochrome b-245 alpha chain)
- ASPNAT (aspartate N-acetyltransferase)
- PLEK (pleckstrin)
- IGFBP2 (insulin like growth factor binding protein 2)
- L1CAM (L1 cell adhesion molecule)
- SDF2L1 (stromal cell derived factor 2 like 1)
- LGALS9B (galectin 9B)
- PIN1 (peptidylprolyl cis/trans isomerase, NIMA-interacting 1)
- CCL5 (C-C motif chemokine ligand 5)
- SACS (sacsin molecular chaperone)
- PRSS57 (serine protease 57)
- LGALS9C (galectin 9C)
- LGALS1 (galectin 1)
- IL11 (interleukin 11)
- GAL (galanin and GMAP prepropeptide)
- TRAPPC5 (trafficking protein particle complex subunit 5)
- NCF1 (neutrophil cytosolic factor 1)
- FAM107B (family with sequence similarity 107 member B)
- SLC29A2 (solute carrier family 29 member 2)
- FKBP2 (FKBP prolyl isomerase 2)
- CCDC124 (coiled-coil domain containing 124)
- RASGRP2 (RAS guanyl releasing protein 2)
- MRPL4 (mitochondrial ribosomal protein L4)
- NUP210 (nucleoporin 210)
- RPS6KA1 (ribosomal protein S6 kinase A1)
- NCF1B (neutrophil cytosolic factor 1B (pseudogene))
- PUS7L (pseudouridine synthase 7 like)
- CXCL1 (C-X-C motif chemokine ligand 1)
- ACSL5 (acyl-CoA synthetase long chain family member 5)
- CXCL3 (C-X-C motif chemokine ligand 3)
- DNER (delta/notch like EGF repeat containing)
- CYBB (cytochrome b-245 beta chain)
- NEFM (neurofilament medium chain)
- STC1 (stanniocalcin 1)
- CD79A (CD79a molecule)
- CYP2S1 (cytochrome P450 family 2 subfamily S member 1)
- SRGN (serglycin)
- ADAP1 (ArfGAP with dual PH domains 1)
- SYK (spleen associated tyrosine kinase)
- ATP2A3 (ATPase sarcoplasmic/endoplasmic reticulum Ca2+ transporting 3)
- OXT (oxytocin/neurophysin I prepropeptide)
- ACTRT3 (actin related protein T3)
- LGALS12 (galectin 12)
- ITPR1 (inositol 1,4,5-trisphosphate receptor type 1)
- CHCHD7 (coiled-coil-helix-coiled-coil-helix domain containing 7)
- S100A9 (S100 calcium binding protein A9)
- NCF1C (neutrophil cytosolic factor 1C (pseudogene))
- RNASE3 (ribonuclease A family member 3)
- RHCG (Rh family C glycoprotein)
- PDE3A (phosphodiesterase 3A)
- CYP1B1 (cytochrome P450 family 1 subfamily B member 1)
- IFI30 (IFI30 lysosomal thiol reductase)
- RAB3A (RAB3A, member RAS oncogene family)
- PTAR1 (protein prenyltransferase alpha subunit repeat containing 1)
- DNASE1L3 (deoxyribonuclease 1L3)
- STK26 (serine/threonine kinase 26)
- CD38 (CD38 molecule)
- ARHGDIB (Rho GDP dissociation inhibitor beta)
- LIF (LIF interleukin 6 family cytokine)
- MYO1F (myosin IF)
- DOCK8 (dedicator of cytokinesis 8)
- GALNT18 (polypeptide N-acetylgalactosaminyltransferase 18)
- COMP (cartilage oligomeric matrix protein)
- RNASE2 (ribonuclease A family member 2)
- LY6K (lymphocyte antigen 6 family member K)
- EPHA5 (EPH receptor A5)
- HCLS1 (hematopoietic cell-specific Lyn substrate 1)
- MRPL41 (mitochondrial ribosomal protein L41)
- ABHD16B (abhydrolase domain containing 16B)
- CXCL14 (C-X-C motif chemokine ligand 14)
- PHLDA2 (pleckstrin homology like domain family A member 2)
- FARS2 (phenylalanyl-tRNA synthetase 2, mitochondrial)
- CHI3L1 (chitinase 3 like 1)
- CD24 (CD24 molecule)
- LYPD3 (LY6/PLAUR domain containing 3)
- STRBP (spermatid perinuclear RNA binding protein)
- ATRX (ATRX chromatin remodeler)
- HTR2A (5-hydroxytryptamine receptor 2A)
- FITM2 (fat storage inducing transmembrane protein 2)
- CCL2 (C-C motif chemokine ligand 2)
- S1PR4 (sphingosine-1-phosphate receptor 4)
- DYSF (dysferlin)
- ANKRD12 (ankyrin repeat domain 12)
- ADGRG1 (adhesion G protein-coupled receptor G1)
- FGF1 (fibroblast growth factor 1)
- EDNRB (endothelin receptor type B)
- LRG1 (leucine rich alpha-2-glycoprotein 1)
- LAIR1 (leukocyte associated immunoglobulin like receptor 1)
- MAP7D2 (MAP7 domain containing 2)
- POU2F2 (POU class 2 homeobox 2)
- TBXAS1 (thromboxane A synthase 1)
- WAS (WASP actin nucleation promoting factor)
- PYHIN1 (pyrin and HIN domain family member 1)
- NEXN (nexilin F-actin binding protein)
- HIPK2 (homeodomain interacting protein kinase 2)
- MUC13 (mucin 13, cell surface associated)
- BMPR2 (bone morphogenetic protein receptor type 2)
- SNRNP25 (small nuclear ribonucleoprotein U11/U12 subunit 25)
- COPS9 (COP9 signalosome subunit 9)
- MNDA (myeloid cell nuclear differentiation antigen)
- ITGB7 (integrin subunit beta 7)
- SPN (sialophorin)
- LGALS9 (galectin 9)
- PF4V1 (platelet factor 4 variant 1)
- EBF3 (EBF transcription factor 3)
- INHBA (inhibin subunit beta A)
- PLCG2 (phospholipase C gamma 2)
- TPD52 (tumor protein D52)
- IGF2BP3 (insulin like growth factor 2 mRNA binding protein 3)
- CDK6 (cyclin dependent kinase 6)
- TM4SF1 (transmembrane 4 L six family member 1)
- CCL24 (C-C motif chemokine ligand 24)
- NETO2 (neuropilin and tolloid like 2)
- PLOD2 (procollagen-lysine,2-oxoglutarate 5-dioxygenase 2)
- VBP1 (VHL binding protein 1)
- GPR68 (G protein-coupled receptor 68)
- CXCL2 (C-X-C motif chemokine ligand 2)
- HPCAL1 (hippocalcin like 1)
- LAIR2 (leukocyte associated immunoglobulin like receptor 2)

Gene list: PMC5895844-41514 2018 23 MOESM4 ESM.xlsx-identification Of SASP factors-SIPS Vs Q Up And SIPS1201 Vs SIPS Down
Study: PMC5895844
